Organism: Homo sapiens
Source: GenCC gene-disease validity submissions

Genes (1):
- TARDBP (TAR DNA binding protein): definitive (autosomal dominant, Ambry Genetics); definitive (autosomal dominant, ClinGen) PMID:17023659 PMID:17084815; strong (autosomal dominant, Genomics England PanelApp); strong (autosomal dominant, Labcorp Genetics (formerly Invitae)) PMID:18309045 PMID:18372902

Disease: amyotrophic lateral sclerosis type 10
Identifier: MONDO:0012790
